Organism: Homo sapiens
Source: GenCC gene-disease validity submissions

Genes (5):
- MAP2K1 (mitogen-activated protein kinase kinase 1): limited (autosomal dominant, ClinGen) PMID:23875798 PMID:25423878; strong (autosomal dominant, Genomics England PanelApp) PMID:21396583 PMID:23321623
- BRAF (B-Raf proto-oncogene, serine/threonine kinase): limited (autosomal dominant, ClinGen) PMID:19206169 PMID:19416762; supportive (autosomal dominant, Orphanet) PMID:20301557
- NRAS (NRAS proto-oncogene, GTPase): limited (autosomal dominant, ClinGen) PMID:19775298 PMID:22887781
- RAF1 (Raf-1 proto-oncogene, serine/threonine kinase): limited (autosomal dominant, ClinGen) PMID:17603483 PMID:20052757; supportive (autosomal dominant, Orphanet) PMID:20301557
- PTPN11 (protein tyrosine phosphatase non-receptor type 11): definitive (autosomal dominant, ClinGen) PMID:12058348 PMID:15121796; supportive (autosomal dominant, Orphanet) PMID:20301557

Disease: Noonan syndrome with multiple lentigines
Identifier: MONDO:0007893
